Gene set: LINC00467
Species: Homo sapiens
Database: Enrichr library lncHUB lncRNA Co-Expression
Set type: genes whose expression correlates most with the named gene across public RNA-seq samples
Resource: https://amp.pharm.mssm.edu/lnchub/

Genes (100):
- MGMT (O-6-methylguanine-DNA methyltransferase)
- GSTZ1 (glutathione S-transferase zeta 1)
- KRTCAP2 (keratinocyte associated protein 2)
- DND1 (DND microRNA-mediated repression inhibitor 1)
- NDUFB1 (NADH:ubiquinone oxidoreductase subunit B1)
- ZNHIT1 (zinc finger HIT-type containing 1)
- METTL23 (methyltransferase 23, arginine)
- MRPL55 (mitochondrial ribosomal protein L55)
- XTBD1 (XRN2 binding domain containing 1)
- GNPAT (glyceronephosphate O-acyltransferase)
- CENPS (centromere protein S)
- COG2 (component of oligomeric golgi complex 2)
- MED18 (mediator complex subunit 18)
- TSNAX (translin associated factor X)
- SURF1 (SURF1 cytochrome c oxidase assembly factor)
- COMMD4 (COMM domain containing 4)
- TRMT10A (tRNA methyltransferase 10A)
- EEF2KMT (eukaryotic elongation factor 2 lysine methyltransferase)
- HAX1 (HCLS1 associated protein X-1)
- TIMM17A (translocase of inner mitochondrial membrane 17A)
- OXSM (3-oxoacyl-ACP synthase, mitochondrial)
- MRPL27 (mitochondrial ribosomal protein L27)
- OCEL1 (occludin/ELL domain containing 1)
- MSTO1 (misato mitochondrial distribution and morphology regulator 1)
- AARSD1 (alanyl-tRNA synthetase domain containing 1)
- RPA3 (replication protein A3)
- KLHDC9 (kelch domain containing 9)
- NIT1 (nitrilase 1)
- STYXL1 (serine/threonine/tyrosine interacting like 1)
- KLHL12 (kelch like family member 12)
- SDSL (serine dehydratase like)
- PIGV (phosphatidylinositol glycan anchor biosynthesis class V)
- SLC50A1 (solute carrier family 50 member 1)
- TMEM9 (transmembrane protein 9)
- NENF (neudesin neurotrophic factor)
- C1orf35 (chromosome 1 open reading frame 35)
- FH (fumarate hydratase)
- HMGCL (3-hydroxy-3-methylglutaryl-CoA lyase)
- LAMTOR2 (late endosomal/lysosomal adaptor, MAPK and MTOR activator 2)
- BOLA1 (bolA family member 1)
- TARS2 (threonyl-tRNA synthetase 2, mitochondrial)
- ATOX1 (antioxidant 1 copper chaperone)
- MRPL24 (mitochondrial ribosomal protein L24)
- ODR4 (odr-4 GPCR localization factor homolog)
- TACO1 (translational activator of cytochrome c oxidase I)
- BPNT1 (3'(2'), 5'-bisphosphate nucleotidase 1)
- NTPCR (nucleoside-triphosphatase, cancer-related)
- HSD17B7 (hydroxysteroid 17-beta dehydrogenase 7)
- MRPL58 (mitochondrial ribosomal protein L58)
- CHCHD1 (coiled-coil-helix-coiled-coil-helix domain containing 1)
- RBM34 (RNA binding motif protein 34)
- PPCDC (phosphopantothenoylcysteine decarboxylase)
- MCEE (methylmalonyl-CoA epimerase)
- YBEY (ybeY metalloendoribonuclease)
- ANKRD13C-DT (ANKRD13C divergent transcript)
- TFB2M (transcription factor B2, mitochondrial)
- COA6 (cytochrome c oxidase assembly factor 6)
- GEMIN6 (gem nuclear organelle associated protein 6)
- DPM3 (dolichyl-phosphate mannosyltransferase subunit 3, regulatory)
- RNF181 (ring finger protein 181)
- MMACHC (metabolism of cobalamin associated C)
- UQCRQ (ubiquinol-cytochrome c reductase complex III subunit VII)
- METTL18 (methyltransferase 18, RPL3 N3(tau)-histidine)
- PYM1 (PYM1 exon junction complex associated factor)
- NDUFV2 (NADH:ubiquinone oxidoreductase core subunit V2)
- DECR2 (2,4-dienoyl-CoA reductase 2)
- SIL1 (SIL1 nucleotide exchange factor)
- DAP3 (death associated protein 3)
- DDTL (D-dopachrome tautomerase like)
- PMF1 (polyamine modulated factor 1)
- HESX1 (HESX homeobox 1)
- SPSB2 (splA/ryanodine receptor domain and SOCS box containing 2)
- HSCB (HscB mitochondrial iron-sulfur cluster cochaperone)
- METTL25B (methyltransferase like 25B)
- ACOT13 (acyl-CoA thioesterase 13)
- ATP5PD (ATP synthase peripheral stalk subunit d)
- LYPLAL1 (lysophospholipase like 1)
- GGPS1 (geranylgeranyl diphosphate synthase 1)
- TATDN3 (TatD DNase domain containing 3)
- TSACC (TSSK6 activating cochaperone)
- ARV1 (ARV1 fatty acid homeostasis modulator)
- SLIRP (SRA stem-loop interacting RNA binding protein)
- MTX1 (metaxin 1)
- PMVK (phosphomevalonate kinase)
- NDUFA2 (NADH:ubiquinone oxidoreductase subunit A2)
- GOLT1A (golgi transport 1A)
- MRS2 (magnesium transporter MRS2)
- SYCP3 (synaptonemal complex protein 3)
- DDT (D-dopachrome tautomerase)
- OMA1 (OMA1 zinc metallopeptidase)
- HINT2 (histidine triad nucleotide binding protein 2)
- TRIAP1 (TP53 regulated inhibitor of apoptosis 1)
- GTF2H5 (general transcription factor IIH subunit 5)
- SOD1 (superoxide dismutase 1)
- PSMD4 (proteasome 26S subunit ubiquitin receptor, non-ATPase 4)
- COQ5 (coenzyme Q5, methyltransferase)
- EPHX1 (epoxide hydrolase 1)
- MRPS18B (mitochondrial ribosomal protein S18B)
- TSLIG1 (tRNA splicing ligase complex subunit 1)
- GPHRA (golgi pH regulator A)
